Organism: Homo sapiens
Source: Gene Ontology annotations
Aspect: biological process
Evidence codes: IBA biological aspect of ancestor; IDA direct assay; IEA electronic annotation; ISS sequence or structural similarity; TAS traceable author statement

Genes annotated directly (8):
- CALCOCO1 (calcium binding and coiled-coil domain 1): involved in, ISS; IEA
- ESR1 (estrogen receptor 1): involved in, ISS
- GPER1 (G protein-coupled estrogen receptor 1): involved in, IDA PMID:15705806
- MED1 (mediator complex subunit 1): involved in, IDA PMID:11867769
- NR3C1 (nuclear receptor subfamily 3 group C member 1): involved in, IBA
- NR3C2 (nuclear receptor subfamily 3 group C member 2): involved in, IBA
- PGR (progesterone receptor): involved in, IBA
- PLPP1 (phospholipid phosphatase 1): involved in, TAS PMID:9468526

Genes annotated directly: involved in, IEA (21):
ABHD2, ESRRA, ESRRB, ESRRG, NR1D1, NR2C1, NR2E1, NR2E3, NR4A3, OR51E2, PAQR7, PAQR8, PDE3A, PGRMC2, PPARA, PPARD, RXRA, RXRB, RXRG, UBE3A, VDR

Further genes annotated to more specific terms (45):
AR, C1orf116, CALR, CCDC62, CST11, DAXX, DDX17, DDX5, DDX54, DEFA1, DEFA3, EFCAB6, EGLN2, ESR2, HDAC2, JAK2, KDM3A, KDM4C, NCOA1, NCOA4, NEDD4, NKX3-1, PADI2, PARK7, PHB1,
PMEPA1, POU4F2, PPARGC1B, RBFOX2, RHOXF1, RNF14, RWDD1, SAFB, SCGB2A1, SCGB2A2, SRC, TADA3, TMF1, TRERF1, TRIP4, UBR5, WBP2, YWHAH, ZDHHC7, ZMIZ1

GO term: nuclear receptor-mediated steroid hormone signaling pathway
A nuclear receptor-mediated signaling pathway initiated by a steroid binding to an intracellular receptor of the nuclear receptor protein family, and ending with regulation of a downstream cellular process, e.g. transcription.
Identifier: GO:0030518
Synonyms: intracellular steroid hormone receptor signaling pathway
Parent terms: is a steroid hormone receptor signaling pathway; is a nuclear receptor-mediated signaling pathway
Child terms with annotated genes: estrogen receptor signaling pathway (20); androgen receptor signaling pathway (21); nuclear receptor-mediated corticosteroid signaling pathway (5); progesterone receptor signaling pathway (11)
